# nucleobase-containing small molecule metabolic process

Organism: Escherichia coli K-12
Source: Gene Ontology annotations
Aspect: biological process
Evidence codes: IEA electronic annotation; IMP mutant phenotype

The cellular chemical reactions and pathways involving a nucleobase-containing small molecule: a nucleobase, a nucleoside, or a nucleotide.

Genes annotated directly (2):
- xapA (xanthosine phosphorylase): acts upstream of or within, IMP PMID:7559336 | involved in, IEA
- xapB (xanthosine:H(+) symporter XapB): acts upstream of or within, IMP PMID:7559336

Further genes annotated to more specific terms (219):
hiuH, accB, hyuA, yfbR, scpA, tmk, gpmM, pyrD, citE, yghT, accD, cdd, rdgB, coaD, nadR, amn, pncA, rfbD, ubiX, purF, gapA, rutC, gmd, ymdB, nnr,
ulaD, mdh, pyrI, relA, nadA, umpG, ydfG, zwf, hldE, nudK, pta, nrdG, phnN, nrdA, guaB, nudE, gsk, yjjG, nrdD, cmk, pncB, rihC, glmM, allE, rffG,
fliI, dut, gmhB, frlB, ydcK, pgi, accA, gpmA, tesB, fcl, purC, deoC, gpp, purU, spoT, pfkA, rihA, ugd, pykF, prs, ushA, purK, mobA, rfbA, udk,
acs, thyA, glmS, murA, sucC, talA, xdhB, fadD, pyrG, rutA, glmU, mocA, purL, yeiI, rutB, gnd, pgk, rutD, mutT, deoA, feaB, upp, ytjC, rpiB, metK,
atpH, cpsB, guaA, purA, yghR, rutF, sthA, nadE, nudF, carB, psuK, yciA, ackA, purM, dcd, gpt, cysQ, atpD, fbaA, mtn, purB, ybiA, tktA, rihB, allA,
gmk, galU, cyaA, pfkB, sgcE, accC, carA, bcsA, yhhQ, yhfW, mazG, citD, galF, pntA, rpiA, coaE, atpG, pyrB, aceF, tpiA, tktB, dgt, bcsB, preA, nadK,
atpF, ribF, alsE, nrdE, eno, pgl, purH, nadB, pntB, nadC, manA, atpB, codA, apt, speG, rfaD, umpH, guaC, scpC, adk, cpdB, hpt, tdk, guaD, rutG,
sgbH, purD, pyrH, purN, add, atpA, purE, apaH, arnA, pyrE, purR, dfp, kdsB, coaA, xdhA, rfbB, atpC, pyrC, yqfB, preT, xdhC, nrdB, udp, pyrF, nudC,
allB, rutE, atpE, adeD, purT, talB, rpe, nagB, pyrL, ndk, cpsG, nadD, citF, pykA, deoD, rfbC, psuG, deoB, glk

Identifier: GO:0055086
Synonyms: nucleobase, nucleoside and nucleotide metabolism
Parent terms: is a nucleobase-containing compound metabolic process; is a small molecule metabolic process
Child terms with annotated genes: nucleoside phosphate metabolic process (179); nucleobase metabolic process (48); nucleoside metabolic process (26); nucleobase-containing small molecule interconversion (23); nucleobase-containing small molecule biosynthetic process (11); nucleobase-containing small molecule catabolic process (12)
